Organism: Caenorhabditis elegans
Source: WormBase development annotations

Genes expressed at this stage: WBPaper00040986 (56):
alr-1, ama-1, attf-4, C25D7.10, C50F7.5, cdc-5L, ceh-16, ceh-21, ceh-41, ceh-43, ceh-6, cep-1, cnd-1, dhhc-10, die-1, dsl-1, egl-27, egl-5, elt-1, elt-6, eor-1, F21D5.9, fkh-4, gadr-1, ges-1,
glp-1, lin-26, lin-39, lsy-27, mab-5, madf-10, mnm-2, moe-3, myrf-2, nfyb-1, nhr-171, nhr-23, nhr-25, nhr-49, nhr-68, nhr-69, pal-1, pgp-3, pha-4, R144.3, rad-54.L2, rbm-26, saeg-2, sdz-28, sup-37,
swsn-7, tbx-8, tps-2, ttx-3, unc-130, zip-8

Life stage: 524 min post first-cleavage Ce
The time period encompassing the 524th minute post first cleavage at 20 Centigrade with respect to Sulston's lineage tree.
Identifier: WBls:0000635
Parent terms: is a occurrent; is a C. elegans life stage occurring during 3-fold embryo; part of 3-fold embryo Ce
